Gene list: LYS5
Species: Saccharomyces cerevisiae
Database: YeastEnrichr library GO Biological Process 2018
Set type: genes annotated to a Gene Ontology biological process

Genes (68):
SKY1 FRK1 ARK1 SRT1 HSV2 STE7 FMP48 ELM1 IKS1 RIT1 RIM11 GPI16 TPK3 VHS1 BUD32 TPK2 MEK1 PNG1 YGK3 MNN2 YPK2 ALG12 PKP1 YVH1 IME2
SKS1 SSK22 KSP1 RTK1 HRR25 MNN5 ALG11 STT3 NNK1 YPK3 PTP1 SIP2 MSG5 YPK1 TDA1 ECM9 SMK1 AKL1 ALK1 PPZ1 TPK1 SPO7 OST3 PMI40 PPG1
ALK2 DCR2 PPH3 RIM15 GAL83 SIP1 CKB2 SCH9 CHK1 GRX1 GPI17 CKB1 SLT2 IPL1 PKP2 PRK1 GAA1 KNS1
